BRE1 E3 ubiquitin ligase complex
Homo sapiens, Gene Ontology annotations

A homodimeric protein complex composed of the E3 ubiquitin-protein ligase BRE1. Plays a role in regulating association of RNA polymerase II with active genes.

Identifier: GO:1990352
Synonyms: BRE1 E3 ubiquitin-protein ligase complex; BRE1 oligomer
Parent terms: is a ubiquitin ligase complex
Aspect: cellular component
Evidence codes: IDA direct assay; IEA electronic annotation

Genes annotated directly (2):
- RNF20 (ring finger protein 20): part of, IDA PMID:16307923; IEA
- RNF40 (ring finger protein 40): part of, IDA PMID:16307923; IEA
